Organism: Mus musculus
Source: Mouse Genome Informatics, Mammalian Phenotype annotations of single-gene genotypes

Genes whose perturbation gives this phenotype (2):
- Clcnkb (chloride channel, voltage-sensitive Kb): Clcnkb<tm1.1Doel>/Clcnkb<tm1.1Doel> PMID:27335120
- Wnk4 (WNK lysine deficient protein kinase 4): Wnk4<tm3.1Suc>/Wnk4<tm3.1Suc> PMID:24655003

Phenotype: alkalemia
decreased concentration of H-ion in the blood or a rise in pH in the arterial blood
Identifier: MP:0003029
Synonyms: alkalaemia
Parent terms: is a abnormal blood pH regulation
